# tRNA (guanine(37)-N1)-methyltransferase activity

Organism: Escherichia coli K-12
Source: Gene Ontology annotations
Aspect: molecular function
Evidence codes: IBA biological aspect of ancestor; IDA direct assay; IEA electronic annotation

Catalysis of the reaction: S-adenosyl-L-methionine + guanine(37) in tRNA = N(1)-methylguanine(37) in tRNA + S-adenosyl-L-homocysteine.

Genes annotated directly (1):
- trmD (tRNA m(1)G37 methyltransferase): enables, IDA PMID:14583191; IEA; IBA

Identifier: GO:0052906
Synonyms: tRNA (guanine(37)-N(1))-methyltransferase activity; tRNA (guanosine(37)-N(1))-methyltransferase activity; tRNA (guanosine(37)-N1-)-methyltransferase activity
Parent terms: is a tRNA (guanine) methyltransferase activity
